GO term: hyaluronic acid binding
Species: Xenopus laevis
Database: Gene Ontology annotations
Description: Binding to hyaluronic acid, a polymer composed of repeating dimeric units of glucuronic acid and N-acetyl glucosamine.
Identifier: GO:0005540
Synonyms: hyaluronan binding
Parent terms: is a carboxylic acid binding
Aspect: molecular function
Evidence codes: IEA electronic annotation

Genes annotated directly: enables, IEA (14):
tnfaip6.S, stab2.L, tnfaip6.L, hmmr.L, hapln1.S, bcan.L, hapln3.L, cd44.L, lyve1.L, cd44.S, hapln3.S, vcan.L, bcan.S, hapln1.L
